Cell type: Cytotoxic CD8+ T cell, Undefined, Melanoma
Species: Homo sapiens
Database: CellMarker 2.0
Cell Ontology: CL:0000794
Papers: Single-cell RNA-sequencing analyses identify heterogeneity of CD8+ T cell subpopulations and novel therapy targets in melanoma. Molecular therapy oncolytics 2021 (PMID 33575475)
Tissue: Undefined
Condition: Melanoma

Marker genes (4):
- GZMA (granzyme A): experiment (PMID 33575475)
- GZMK (granzyme K): experiment (PMID 33575475)
- NKG7 (natural killer cell granule protein 7): experiment (PMID 33575475)
- PRF1 (perforin 1): experiment (PMID 33575475)
